V4R.a
Caenorhabditis elegans, Alliance of Genome Resources curated wild-type expression

Anterior daughter cell of V4R, fuses into postembryonic large hypodermal syncytium hyp7.

Identifier: WBbt:0004257
Parent terms: is a hyp7 precursor cell

Genes expressed here (2):
- pop-1 (Protein pop-1): (Nematoda Life Stage, immunohistochemistry) PMID:11171341
- elt-1 (GATA-type domain-containing protein;Transcription factor elt-1): (L2 larva Ce, RNA in situ) PMID:29108019
